# steroid hormone receptor signaling pathway

Organism: Macaca mulatta
Source: Gene Ontology annotations
Aspect: biological process
Evidence codes: IBA biological aspect of ancestor; IEA electronic annotation; ISS sequence or structural similarity

The series of molecular signals mediated by a steroid hormone binding to a receptor.

Genes annotated directly (2):
- ABHD2 (abhydrolase domain containing 2, acylglycerol lipase): involved in, IBA; IEA
- GPER1 (G protein-coupled estrogen receptor 1): involved in, IEA; ISS

Genes annotated directly: involved in, IEA (4):
- ESR1 (estrogen receptor 1)
- OR51E2 (olfactory receptor, family 51, subfamily E, member 2)
- PGR (progesterone receptor)
- ZDHHC7 (zinc finger DHHC-type palmitoyltransferase 7)

Further genes annotated to more specific terms (43):
AR, C1H1orf116, CALCOCO1, CCDC62, CST11, DDX17, DDX5, ESR2, ESRRA, ESRRB, ESRRG, KDM3A, KDM4C, LOC722315, MED1, NCOA1, NEDD4, NKX3-1, NR2E3, NR3C1, NR3C2, PADI2, PAQR7, PAQR8, PARK7,
PHB1, POU4F2, PPARA, PPARD, PPARGC1B, RHOXF1, RWDD1, RXRA, RXRB, RXRG, SAFB, SRC, TMF1, TRIP4, UBE3A, UBR5, WBP2, ZMIZ1

Identifier: GO:0043401
Synonyms: steroid hormone mediated signalling; steroid hormone-mediated signaling pathway
Parent terms: is a hormone-mediated signaling pathway; part of cellular response to steroid hormone stimulus
Child terms with annotated genes: nuclear receptor-mediated steroid hormone signaling pathway (47)
